# GOCC_ATG1_ULK1_KINASE_COMPLEX

Organism: Mus musculus
Source: MSigDB 2026.2.Mm, GO cellular component

Atg1/ULK1 kinase complex

Members (8):
Atg101, Atg13, C9orf72, Rb1cc1, Sesn2, Smcr8, Tbc1d5, Ulk1

Exact source: GO:1990316
